RNA polymerase III complex
Xenopus laevis, Gene Ontology annotations

RNA polymerase III, one of three nuclear DNA-directed RNA polymerases found in all eukaryotes, is a multisubunit complex; typically it produces 5S rRNA, tRNAs and some of the small nuclear RNAs. Two large subunits comprise the most conserved portion including the catalytic site and share similarity with other eukaryotic and bacterial multisubunit RNA polymerases. The remainder of the complex is composed of smaller subunits (generally ten or more), some of which are also found in RNA polymerase I and others of which are also found in RNA polymerases I and II. Although the core is competent to mediate ribonucleic acid synthesis, it requires additional factors to select the appropriate template.

Identifier: GO:0005666
Synonyms: DNA-directed RNA polymerase III complex
Parent terms: is a DNA-directed RNA polymerase complex; is a nuclear protein-containing complex
Aspect: cellular component
Evidence codes: IEA electronic annotation

Genes annotated directly: part of, IEA (6):
- polr3g.L (polymerase (RNA) III (DNA directed) polypeptide G (32kD) L homeolog)
- polr3k.S (polymerase (RNA) III (DNA directed) polypeptide K, 12.3 kDa S homeolog)
- polr3c.S (polymerase (RNA) III (DNA directed) polypeptide C (62kD) S homeolog)
- crcp.S (CGRP receptor component S homeolog)
- polr3f.L (polymerase (RNA) III (DNA directed) polypeptide F, 39 kDa L homeolog)
- polr3d.L (polymerase (RNA) III (DNA directed) polypeptide D, 44kDa L homeolog)
